# positive regulation of fatty acid oxidation

Organism: Macaca mulatta
Source: Gene Ontology annotations
Aspect: biological process
Evidence codes: IBA biological aspect of ancestor; IEA electronic annotation

Any process that activates or increases the frequency, rate or extent of fatty acid oxidation.

Genes annotated directly (3):
- GDF15 (growth differentiation factor 15): involved in, IEA
- KLHL25 (kelch like family member 25): involved in, IBA; IEA
- PPARA (peroxisome proliferator activated receptor alpha): involved in, IEA

Further genes annotated to more specific terms (6):
- ABCD1 (ATP binding cassette subfamily D member 1)
- ABCD2 (ATP binding cassette subfamily D member 2)
- AKT2 (AKT serine/threonine kinase 2)
- IRS1 (insulin receptor substrate 1)
- IRS2 (insulin receptor substrate 2)
- PLIN5 (perilipin 5)

Identifier: GO:0046321
Synonyms: up regulation of fatty acid oxidation; up-regulation of fatty acid oxidation; upregulation of fatty acid oxidation
Parent terms: is a positive regulation of fatty acid metabolic process; is a regulation of fatty acid oxidation
Regulates: positively regulates fatty acid oxidation
Child terms with annotated genes: positive regulation of fatty acid beta-oxidation (6)
